regulation of cell projection organization
Mus musculus, miEAA, miRPathDB GO Biological process mature

microRNAs (5):
- mmu-miR-126a-5p
- mmu-miR-142a-5p
- mmu-miR-27a-5p
- mmu-miR-2861
- mmu-miR-3058-5p
